Zbtb5 (zinc finger and BTB domain containing 5)
Mus musculus, DoRothEA, low-confidence levels D and E

Confidence scale: A (highest, curated) to E (lowest, predicted from motifs or co-expression)

Confidence E, negative mode of regulation (1):
Cdkn1a

Confidence E, positive mode of regulation (284):
Plxnb2, Ranbp6, Zkscan16, Ddx47, Prpf4b, Ofd1, Esyt3, Skil, Nr6a1, Hic2, Trafd1, Kdm5b, Baz2a, Riok3, Tut7, Slc30a7, Bahd1, Iffo2, Zfyve27, Scaf4, Uba6, Topors, Ccnt2, Dcaf4, Zfp560,
Hps4, Afdn, Tbc1d10a, Kdm2a, Otulin, Mboat2, Setd5, Zbtb43, Rhoa, Nipal2, Kmt2b, Epm2aip1, Ppp1r13l, Ptcd3, Bin3, Prdm2, Sart3, Get4, Kdm2b, Duox1, Pogk, Rnasek, Rasa2, Yod1, Kazn,
Rnmt, Tmem41b, Nfx1, Pank3, Msl2, Mafg, Cog3, Mtmr3, Gtf3c2, Zfp263, Dgka, Brwd3, Rcor1, Hypk, Srsf10, Mrps6, Kifc2, Setx, Vangl2, Sytl1, Suds3, Ogt, Zfp24, Kdm5c, Wdr26,
Igf1r, Lancl3, Bsdc1, Lmtk2, Prkx, Ano9, Duox2, Camsap1, Frmd4b, Irgq, Celsr2, Tor1aip2, Ccnl1, Smurf1, Mab21l3, Zfp128, Ino80d, Patj, Eif2b5, Fam110c, Cep95, Sft2d2, Gga2, Msi2, Rbm15,
Cldnd1, Zfp791, Map3k1, Rrp8, Tle3, Trp53inp1, Zfp207, Max, Npepps, Zbtb33, Ralgps2, Arl5b, Polr3e, Selenoi, Gtf3c1, Gramd1c, Mink1, Exph5, Ugcg, Ikzf5, Relch, Sgpl1, Phf8, Larp4b, Hsf2,
Cnnm4, Sh3yl1, Ankzf1, Zfp655, Eml4, Gpbp1l1, Sugp2, Zfp326, Kdm5a, Safb, Rlim, Ube2z, Ifnlr1, Myo19, Zfp12, U2af1, Ell3, Mpzl3, Tgif2, Rgs12, Ppp1r15b, N4bp1, Tbc1d22b, Fchsd1, Ptar1,
Dido1, Tet3, Gripap1, Elk4, Ccdc85c, Prr14l, Clk3, Strn, Gan, Pisd, Setd6, Gapvd1, Rbm33, Tab3, Mapk8ip3, Traf6, Epha1, Med28, Taf1d, Htt, Pcf11, Arap2, Lin7c, Prdm15, Ldb1,
Nufip2, Tifa, Khnyn, Rnf44, Mta2, Map3k9, Rtf2, Whamm, Tet2, Jarid2, Ythdc1, Pnn, Wdr59, Trim59, Mprip, Tent4a, Mtmr1, Rpain, Gid8, Mau2, Zc3h11a, Ccdc120, Usp46, Edc4, Cdk2,
Celf1, Prrc2c, Otud4, Zbtb34, Plagl2, Maskbp3, Pla2g4b, Cln8, Csnk1g1, Slc11a2, Supt5, Ppp4r3a, Ankrd13a, Paxbp1, Pard6b, Stx6, Tmem161b, Xkrx, Luc7l3, Ankhd1, Zdhhc13, Tec, Ago3, Purb, Lrch4,
Dip2b, Ikzf2, Tbrg1, Ist1, Nsd2, Pip4p1, Cpsf6, Zkscan1, Farp2, Six4, Igsf3, Fam53c, Smpd4, Otud3, Khdc4, Dcp1a, Parvb, Gga3, Arhgap32, Tdg, E130308A19Rik, Usp49, Ajuba, Cnot9, Bbs1,
Nfatc2ip, Asxl1, Usp42, Nono, Acvr1b, Rsrc2, Grhl1, Ankrd49, Zfp217, Safb2, Ap1g1, Zfp369, Eps8l2, Ark2n, Osbpl2, Hnrnph1, Naa25, Sema4g, Naa40, Atp11b, Chd2, Hnrnpdl, Mbd1, Rnf114, Ttll4,
Sema4d, Abitram, Pom121, Srrm1, Kdm1a, Pgap1, Zfp110, Arid3b, Mapkbp1
